glycosaminoglycan biosynthetic process (GO:0006024)
Drosophila melanogaster, FlyEnrichr library GO Biological Process GeneRIF

Set type: genes linked to the term through PubMed papers that mention both

Genes (9):
RasGAP1 Cow Dsor1 trol Hs3st-A SPARC wg Hs3st-B Sulf1
